ZNF268 (zinc finger protein 268)
Homo sapiens, ChEA3 tissue library, other lower GI

Content: genes co-expressed with the factor in samples of this tissue

Co-expressed genes (300):
AGO3, ZNF264, ZNF431, MRPL42, ZNF121, MMS22L, ZNF292, BDP1, SCAF11, PHIP, ZNF43, XRCC2, HOOK3, USP8, INTS6, TOGARAM1, CEP97, ODF2L, LCLAT1, SCAI, HERC4, RIF1, ZBTB37, SMAD2, NSD3,
MYLK3, ZNF347, PCM1, ZNF451, MDM4, POU5F2, PIAS2, NPAT, CFAP69, SLFN12L, ZNF197, BAZ2B, TRIM13, GDAP2, SHPRH, KIAA0586, SPICE1, ZNF280D, ZNF562, CRLF3, ICE2, PHF20L1, HELB, GTPBP10, ZNF480,
ZNF678, SCYL3, QTRT2, PUS7L, ZNF37A, ATAD2B, ZNF141, CCDC125, CCDC66, ZNF426, NEK4, ZNF675, ZNF714, KLRD1, NAA15, PPIP5K2, RO60, ACVR2B, TYW5, ANKRD36, ZNF100, REST, KIAA1958, MRE11, SENP6,
ZSCAN30, SERPINA10, RICTOR, PHF3, GPR137C, HACE1, PTPN4, ATXN3, AFG2A, ZNF493, BRWD1, ZNF559, EVI5, TAS2R64P, BOD1L1, DOCK7, TRPM7, SP4, CPSF2, DBT, N4BP2L2, INTU, TPR, CCDC30, HAUS3,
EFCAB13, UGGT2, ANKRD26, KCNV1, LRIG2, SENP5, CEP43, ZNF148, RPAP2, ZNF26, ZNF471, PAPOLG, ZNF808, PHC3, ZNF439, PRDM5, B3GALNT2, ZNF470, NIPBL, CPLANE1, ZFP14, ZNF551, MLH3, MBD5, USF3,
MGA, ORC2, MTAP, ZFP30, CCDC171, NAA25, SRD5A1, CLN5, SFT2D2, PBRM1, ATRX, ZNF638, ZNF568, KDM5A, ZFYVE16, PHF14, PPP1R9A, GVQW1, MPV17L, PIK3C3, CACUL1, FZD3, ZNF780B, ZNF440, RP11-536C10.3,
ZNF254, TRIM59, CEP135, S100PBP, EIF4E, ATR, KMT2E, TEX9, ANGEL2, AQR, TRIP11, ARID4B, ZNF529, CA5B, ZNF891, USP33, WDR3, ZNF594, AEBP2, ARIH1, KYNU, CCDC122, TRDMT1, TBC1D32, PTBP2,
LRRC49, ZNF546, ZNF484, ZNF566, ZNF737, ICA1L, SPATA6L, FBXO22, MPHOSPH9, TMC2, ZNF708, ATM, NKTR, USP37, ZRANB3, RBM39, ALG11, HTRA4, ZNF430, CTD-2554C21.2, PLEKHA3, AC073052.1, ATF7IP, KTN1, ANKRD12,
CDKL5, ZNF790, RBM12B, DNAH14, HNRNPA1P54, RUFY3, AC000367.1, ZNF91, DGKH, CEP57L1, ZC3H11D, CEP78, ZNF124, CEP83, LHFPL5, GNAI3, ZFC3H1, ZNF285, NOX4, NUP155, ZNF670-ZNF695, AKAP9, ATAD5, THOC2, CHML,
TMEM182, AL023806.1, RFTN2, ZZZ3, AC092881.1, ZNF333, TET2, BPTF, ZNF432, TSEN2, RP11-274B21.1, ALG10B, THADA, TAS2R19, CDC5L, RP11-749H20.3, RP11-313J2.1, CFLAR, ZDHHC15, GALR1, THAP6, ZNF644, FGF13, MCM8, RBL1,
NAALADL2, PCNX4, TPH2, NOPCHAP1, MAB21L3, DPH6, KLHL7, GGNBP1, ZNF844, TAS2R15P, FSIP2, CLASP2, ARID4A, TEX35, TAS2R30, GSTCD, CHD1, AP002962.1, CSMD3, RUFY2, SMC5, RP11-382A20.3, REL, WAPL, ZNF542P,
ZNF709, PGBD2, ZNF772, ASB4, ZNF37BP, ZDHHC21, CTD-2245F17.3, ZNF441, ESCO1, LDHAL6CP, FRK, PACRGL, LINC02898, RC3H1, DELEC1, CCDC148, RP11-47I22.4, KANSL1L, CCDC169, TECRL, AVL9, ZNF626, MAN1A2, BMPR1A, N4BP2
